sulfur carrier activity
Drosophila melanogaster, Gene Ontology annotations

Covalently binding to sulfur and delivering it to an acceptor molecule.

Identifier: GO:0097163
Parent terms: is a molecular carrier activity
Aspect: molecular function
Evidence codes: ISS sequence or structural similarity

Genes annotated directly (1):
- Nfs1 (Nfs1 cysteine desulfurase): enables, ISS (has input IscU)
